Disease: amyloidosis
Species: Homo sapiens
Database: Rat Genome Database disease ontology annotations
Description: A disease of metabolism that is characterized by extracellular tissue deposition of mis-folded amyloid fibrils built up by twisted protofilaments, deposited in the spaces between the cells of vital organs, causing disruption of organ tissue structure and function. These deposits may result in a wide range of clinical manifestations depending upon their type, location, and the amount of deposition.
Identifier: DOID:9120
Synonyms: amyloid disease; amyloidoses
Parent terms: is a Proteostasis Deficiencies
Child terms with annotated genes: Muckle-Wells syndrome (2); immunoglobulin light chain amyloidosis (3); cardiac amyloidosis (2); Familial Amyloidosis (21); Amyloid Neuropathies (12); amyloidoma (3); cerebral amyloid angiopathy (12)
Evidence codes: EXP inferred from experiment; IAGP association of genotype and phenotype; IDA direct assay; IEP expression pattern; IMP mutant phenotype; ISO sequence orthology

Genes annotated directly (20):
- PSEN1 (presenilin 1): EXP from CTD PMID:23541064
- SAA1 (serum amyloid A1): IAGP from ClinVar PMID:28492532
- APOE (apolipoprotein E): EXP from CTD PMID:15993987
- GNB4 (G protein subunit beta 4): IAGP from ClinVar PMID:25741868
- CSF1 (colony stimulating factor 1): IEP PMID:12038073
- ADIPOQ (adiponectin, C1Q and collagen domain containing): IEP PMID:22935190
- APP (amyloid beta precursor protein): EXP from CTD PMID:23541064
- ZDHHC13 (zDHHC palmitoyltransferase 13): EXP from CTD PMID:20548961
- TTR (transthyretin): EXP from CTD PMID:25595224; IAGP from ClinVar PMID:10211412; IAGP PMID:15536615; 1 more
- TMPO (thymopoietin): IAGP from ClinVar PMID:23861362
- CACNA1C (calcium voltage-gated channel subunit alpha1 C): IAGP from ClinVar PMID:25741868
- GARS1 (glycyl-tRNA synthetase 1): IAGP from ClinVar PMID:25741868
- GOT1 (glutamic-oxaloacetic transaminase 1): treatment, IDA PMID:28390893
- TNF (tumor necrosis factor): IEP PMID:14613268
- SERPINE1 (serpin family E member 1): susceptibility, IAGP PMID:23052617
- TNFRSF1A (TNF receptor superfamily member 1A): IEP PMID:14613268
- TREM1 (triggering receptor expressed on myeloid cells 1): IEP PMID:31474164
- ACHE (acetylcholinesterase (Yt blood group)): EXP from CTD PMID:23047022
- RAPGEF3 (Rap guanine nucleotide exchange factor 3): ISO PMID:24721545
- APCS (amyloid P component, serum): IMP PMID:12015594

Further genes annotated to more specific terms (29):
CST3, FGA, F2, CCR1, GSN, ITM2B, MMP2, MMP1, POLA1, APOA1, TGFBI, CLU, MMP3, NLRP3, AQP4, TACSTD2, DUSP1, LYZ, IL31RA, GPNMB, F10, OSMR, AOC3, CFHR1, RET,
MME, PKP2, IL1RN, OLR1
